Pathway: Excitatory Neural Signalling Through 5-HTR 6 and Serotonin
Species: Mus musculus
Database: SMPDB, Enrichment Map gene sets
Identifier: SMP0000312
Note: members projected from human orthologs

Genes (6):
Creb1, Gnb1, Gngt1, Htr6, Ppp1ca, Prkacb
